GO term: nucleolus organizer region
Species: Rattus norvegicus
Database: Gene Ontology annotations
Description: A region of a chromosome where nucleoli form during interphase, and where genes encoding the largest rRNA precursor transcript are tandemly arrayed.
Identifier: GO:0005731
Synonyms: NOR; nucleolus organiser region
Parent terms: is a nucleolar chromatin
Aspect: cellular component
Evidence codes: ISO sequence orthology

Genes annotated directly (1):
- Sirt7 (sirtuin 7): located in, ISO
